# CLSTN2

Organism: Homo sapiens
Source: miEAA, miRTarBase mature

microRNAs (18):
hsa-miR-10b-3p, hsa-miR-1343-5p, hsa-miR-145-3p, hsa-miR-145-5p, hsa-miR-1914-5p, hsa-miR-26b-5p, hsa-miR-3150a-3p, hsa-miR-3175, hsa-miR-3180-5p, hsa-miR-4434, hsa-miR-4516, hsa-miR-5195-3p, hsa-miR-5703, hsa-miR-6763-5p, hsa-miR-6825-5p, hsa-miR-6878-5p, hsa-miR-7152-5p, hsa-miR-939-5p
